GO term: histone H3K4 dimethyltransferase activity
Species: Mus musculus
Database: Gene Ontology annotations
Description: Catalysis of the reaction: L-lysyl4-[histone H3] + 2 S-adenosyl-L-methionine = 2 H+ + N6,N6-dimethyl-L-lysyl4-[histone H3] + 2 S-adenosyl-L-homocysteine. This reaction is the successive addition of two methyl groups to the unmethylated lysine residue at position 4 of histone H3, producing histone H3K4me2.
Identifier: GO:0140946
Synonyms: histone H3K4 dimethylase activity; histone lysine N-dimethyltransferase activity (H3-K4 specific)
Parent terms: is a histone H3K4 methyltransferase activity
Aspect: molecular function
Evidence codes: IEA electronic annotation; ISO sequence orthology; ISS sequence or structural similarity

Genes annotated directly (1):
- Nsd3 (nuclear receptor binding SET domain protein 3): enables, IEA; ISS; ISO
